# high molecular weight kininogen deficiency

Organism: Xenopus tropicalis
Source: Alliance of Genome Resources disease annotations
Evidence codes: IEA electronic annotation

A blood coagulation disease characterized by deficiency of high molecular weight kininogen but not of low molecular weight kininogen resulting in abnormal surface-mediated activation of fibrinolysis that has material basis in homozygous or compound heterozygous mutation in the KNG1 gene on chromosome 3q27.3. Both high and low molecular weight kininogen are encoded by the KNG1 gene.

Associated genes (1):
- kng1 (kininogen 1): implicated via orthology, IEA based on KNG1 (Hsa)

Identifier: DOID:0111676
Synonyms: congenital high-molecular-weight kininogen deficiency; Fitzgerald trait; Flaujeac Factor Deficiency; HMWK Deficiency; total kininogen deficiency
Parent terms: is a autosomal recessive disease; is a Inherited Blood Coagulation Disease
